# neurodevelopmental disorder with microcephaly, absent speech, and hypotonia

Organism: Rattus norvegicus
Source: Rat Genome Database disease ontology annotations
Evidence codes: ISO sequence orthology

An autosomal recessive intellectual developmental disorder that is characterized by global developmental delay, hypotonia with virtually no motor skill acquisition, and profoundly impaired intellectual development with absent speech and that has material basis in homozygous or compound heterozygous mutation in the FLVCR1 gene on chromosome 1q32.

Genes annotated directly (1):
- Flvcr1 (FLVCR choline and heme transporter 1): ISO from OMIM; ISO from ClinVar PMID:25741868

Identifier: DOID:0051030
Synonyms: NEDMISH
Parent terms: is a autosomal recessive intellectual developmental disorder; is a microcephaly; is a Muscle Hypotonia; is a speech disorder
